Disease: Crigler-Najjar syndrome
Species: Drosophila melanogaster
Database: Alliance of Genome Resources disease annotations
Description: A bilirubin metabolic disorder that involves a build up of bilirubin as bilirubin is not being broken down as a result of a lack or deficiency of the enzyme uridine diphosphate glycosyltransferase (UGT).
Identifier: DOID:3803
Synonyms: bilirubin UDP glucuronyl transferase deficiency; Crigler Najar Syndrome; Crigler-Najjar syndrome, type I; Familial Nonhemolytic Unconjugated Hyperbilirubinemia; Hereditary Unconjugated Hyperbilirubinemia
Parent terms: is a syndrome; is a bilirubin metabolic disorder; is a Hereditary Hyperbilirubinemia
Evidence codes: IEA electronic annotation

Associated genes (4):
- Ugt302K1 (UDP-glycosyltransferase family 302 member K1): implicated via orthology, IEA based on UGT1A1 (Hsa); IEA based on UGT1A1 (Hsa), Ugt1a1 (Rno)
- Ugt35C1 (UDP-glycosyltransferase family 35 member C1): implicated via orthology, IEA based on UGT1A1 (Hsa)
- Ugt49B1 (UDP-glycosyltransferase family 49 member B1): implicated via orthology, IEA based on Ugt1a1 (Rno)
- Ugt49B2 (UDP-glycosyltransferase family 49 member B2): implicated via orthology, IEA based on UGT1A1 (Hsa); IEA based on UGT1A1 (Hsa), Ugt1a1 (Rno)
